microRNA set: Epn1
Species: Mus musculus
Database: miEAA, miRTarBase mature

microRNAs (1):
- mmu-miR-24-3p
